Corynebacterium glutamicum ATCC 13032: curated Gene Ontology annotations
Source: UniProt-GOA
Evidence codes: EXP inferred from experiment; IDA direct assay; IEP expression pattern; IMP mutant phenotype; IPI physical interaction; ISS sequence or structural similarity

2-dehydropantoate 2-reductase activity (molecular function, GO:0008677)
- ilvC (Ketol-acid reductoisomerase (NADP(+))): enables, IMP PMID:12948643

2-methylcitrate dehydratase activity (molecular function, GO:0047547)
- prpD1 (2-methylcitrate dehydratase 1): enables, IDA PMID:11976302; enables, ISS
- prpD2 (2-methylcitrate dehydratase 2): enables, IDA PMID:11976302; enables, ISS

2-methylcitrate synthase activity (molecular function, GO:0050440)
- prpC1 (2-methylcitrate synthase 1): enables, IDA PMID:11976302
- prpC2 (2-methylcitrate synthase 2): enables, IDA PMID:11976302

2-methylisocitrate dehydratase activity (molecular function, GO:0047456)
- acn (Aconitate hydratase A): enables, ISS

3-hydroxybenzoate 6-monooxygenase activity (molecular function, GO:0018669)
- Cgl3026 (3-hydroxybenzoate 6-hydroxylase): enables, IDA PMID:20806251

4 iron, 4 sulfur cluster binding (molecular function, GO:0051539)
- acn: enables, IDA PMID:20647021

4-hydroxybenzaldehyde dehydrogenase (NAD+) activity (molecular function, GO:0018484)
- vdh (Vanillin dehydrogenase): enables, IDA PMID:25622822

D-lactate dehydrogenase (quinone) activity (molecular function, GO:0102029)
- dld (Quinone-dependent D-lactate dehydrogenase): enables, EXP PMID:21159175

DNA binding (molecular function, GO:0003677)
- ramA (HTH-type transcriptional activator RamA): enables, IDA PMID:19095019
- ramB (HTH-type transcriptional regulator RamB): enables, IDA PMID:18355281
- glxR (CRP-like cAMP-activated global transcriptional regulator): enables, IDA PMID:18355281
- acnR (HTH-type transcriptional repressor AcnR): enables, IDA PMID:23589369

DNA-binding transcription activator activity (molecular function, GO:0001216)
- Cgl1962 (HTH cro/C1-type domain-containing protein): enables, IPI with RefSeq:NC_003450.3 PMID:15978086; enables, IMP PMID:15978086; enables, EXP PMID:15978086
- argR (Arginine repressor): enables, IMP PMID:21115700
- glxR: enables, IMP PMID:20864477; enables, IMP PMID:23396909

DNA-binding transcription repressor activity (molecular function, GO:0001217)
- Cgl2280 (Fe2+/Zn2+ uptake regulation proteins): enables, IPI with RefSeq:NC_009342.1 PMID:23061624; enables, IMP PMID:20055984
- glxR: enables, IPI with RefSeq:NC_003450.3 PMID:24795375; enables, IMP PMID:24795375

L-aspartate:2-oxoglutarate transaminase activity (molecular function, GO:0004069)
- Cgl0240 (Aspartate aminotransferase): enables, EXP PMID:27355211

L-glutamate dehydrogenase (NADP+) activity (molecular function, GO:0004354)
- gdh (NADP-specific glutamate dehydrogenase): enables, ISS

L-malate dehydrogenase (NAD+) activity (molecular function, GO:0030060)
- mdh (Malate dehydrogenase): enables, EXP PMID:16233457

N-acetylneuraminate lyase activity (molecular function, GO:0008747)
- Cgl2646 (Dihydrodipicolinate synthase/N-acetylneuraminate lyase): enables, IDA PMID:25799411

NAD binding (molecular function, GO:0051287)
- gap (Glyceraldehyde-3-phosphate dehydrogenase): enables, ISS

NAD+ binding (molecular function, GO:0070403)
- ino-1 (Inositol-3-phosphate synthase): enables, IDA PMID:30270521
- vdh: enables, ISS
- aroE (Quinate/shikimate dehydrogenase (NAD(+))): enables, IDA PMID:23929881; enables, IDA PMID:18566515
- hom (Homoserine dehydrogenase): enables, ISS

NADP+ binding (molecular function, GO:0070401)
- vdh: enables, ISS

O-acetylhomoserine aminocarboxypropyltransferase activity (molecular function, GO:0003961)
- metY (O-acetyl-L-homoserine sulfhydrylase): enables, EXP PMID:20798582

O-acetylhomoserine sulfhydrylase activity (molecular function, GO:0051009)
- metY: enables, EXP PMID:11844756; enables, EXP PMID:18050920

S-methyl-5-thioadenosine phosphorylase activity (molecular function, GO:0017061)
- pgeF (Peptidoglycan editing factor PgeF): enables, ISS

UDP-N-acetylmuramate-L-alanine ligase activity (molecular function, GO:0008763)
- murC (UDP-N-acetylmuramate--L-alanine ligase): enables, IDA PMID:18974047

aconitate hydratase activity (molecular function, GO:0003994)
- acn: enables, IDA PMID:20647021
- prpD2: enables, ISS

adenosine deaminase activity (molecular function, GO:0004000)
- pgeF: enables, ISS

aspartate ammonia-lyase activity (molecular function, GO:0008797)
- aspA (Aspartate ammonia-lyase): enables, ISS

cAMP binding (molecular function, GO:0030552)
- glxR: enables, IDA PMID:25469635

citrate synthase activity (molecular function, GO:0036440)
- prpC1: enables, IDA PMID:11976302
- prpC2: enables, IDA PMID:11976302

diaminopimelate epimerase activity (molecular function, GO:0008837)
- dapF (Diaminopimelate epimerase): enables, EXP PMID:12948639

exopolyphosphatase activity (molecular function, GO:0004309)
- Cgl0977 (Ppx/GppA phosphatase N-terminal domain-containing protein): enables, IDA PMID:19304823
- Cgl1983 (Exopolyphosphatase-related proteins): enables, IMP PMID:19304823

flavin adenine dinucleotide binding (molecular function, GO:0050660)
- Cgl3026: enables, IDA PMID:20806251

fructose 1,6-bisphosphate 1-phosphatase activity (molecular function, GO:0042132)
- glpX (Fructose-1,6-bisphosphatase class 2): enables, IDA PMID:12904832

glyceraldehyde-3-phosphate dehydrogenase (NAD+) (phosphorylating) activity (molecular function, GO:0004365)
- gap: enables, ISS

glycerol kinase activity (molecular function, GO:0004370)
- glpK (Glycerol kinase): enables, ISS

glycine-tRNA ligase activity (molecular function, GO:0004820)
- glyQS (Glycine--tRNA ligase): enables, ISS

histidinol-phosphatase activity (molecular function, GO:0004401)
- hisN (Histidinol-phosphatase): enables, IMP PMID:16901339

homoserine O-acetyltransferase activity (molecular function, GO:0004414)
- metXA (Homoserine O-acetyltransferase): enables, EXP PMID:9666465; enables, EXP PMID:28581482

homoserine dehydrogenase activity (molecular function, GO:0004412)
- hom: enables, EXP PMID:1743520; enables, EXP PMID:4394351; enables, ISS

hydroxyquinol 1,2-dioxygenase activity (molecular function, GO:0047074)
- Cgl1160 (Hydroxyquinol 1,2-dioxygenase): enables, EXP PMID:16963551

identical protein binding (molecular function, GO:0042802)
- betP (Glycine betaine transporter BetP): enables, IPI with UniProtKB:P54582 PMID:19262666; enables, IPI with UniProtKB:P54582 PMID:21364531; enables, IPI with UniProtKB:P54582 PMID:21681199
- vdh: enables, IDA PMID:25622822

initiation-specific glycolipid 1,6-alpha-mannosyltransferase activity (molecular function, GO:0033164)
- pimB (GDP-mannose-dependent monoacylated alpha-(1-6)-phosphatidylinositol monomannoside mannosyltransferase): enables, IDA PMID:19395496

inositol-3-phosphate synthase activity (molecular function, GO:0004512)
- ino-1: enables, IDA PMID:30270521

isocitrate dehydrogenase (NADP+) activity (molecular function, GO:0004450)
- icd (Isocitrate dehydrogenase [NADP]): enables, EXP PMID:7836312

isocitrate lyase activity (molecular function, GO:0004451)
- aceA (Isocitrate lyase): enables, EXP PMID:8206824

mRNA 3'-UTR binding (molecular function, GO:0003730)
- acn: enables, ISS

mRNA binding (molecular function, GO:0003729)
- acn: enables, ISS

magnesium ion binding (molecular function, GO:0000287)
- glpX: enables, IDA PMID:12904832
- acnR: enables, IDA PMID:23589369

manganese ion binding (molecular function, GO:0030145)
- glpX: enables, IDA PMID:12904832

mannosyltransferase activity (molecular function, GO:0000030)
- mgtA (GDP-mannose-dependent alpha-mannosyltransferase): enables, IDA PMID:17179146

methylisocitrate lyase activity (molecular function, GO:0046421)
- prpB2 (Probable 2-methylisocitrate lyase 2): enables, ISS

oxidoreductase activity, acting on the aldehyde or oxo group of donors, NAD or NADP as acceptor (molecular function, GO:0016620)
- vdh: enables, IDA PMID:25622822

oxoglutarate dehydrogenase (succinyl-transferring) activity (molecular function, GO:0004591)
- odhA (2-oxoglutarate dehydrogenase E1/E2 component): enables, EXP PMID:9004499

phosphatidylinositol alpha-mannosyltransferase activity (molecular function, GO:0043750)
- pimB: enables, IDA PMID:19395496

polyphosphate kinase activity (molecular function, GO:0008976)
- ppk2B (Polyphosphate kinase PPK2B): enables, EXP PMID:17545325

protein binding (molecular function, GO:0005515)
- odhA: enables, IPI with UniProtKB:Q8NQJ3 PMID:20303957
- odhI (Oxoglutarate dehydrogenase inhibitor): enables, IPI with UniProtKB:Q8NRC3 PMID:20303957

protein dimerization activity (molecular function, GO:0046983)
- glyQS: enables, ISS

protein homodimerization activity (molecular function, GO:0042803)
- vdh: enables, IDA PMID:25622822

protein serine/threonine kinase activity (molecular function, GO:0004674)
- pknA (Serine/threonine-protein kinases PknA): enables, IMP PMID:18974047

quinate 3-dehydrogenase (NAD+) activity (molecular function, GO:0030266)
- aroE: enables, IDA PMID:18566515; enables, IDA PMID:23929881

quinol-cytochrome-c reductase activity (molecular function, GO:0008121)
- qcrC (Cytochrome bc1 complex cytochrome c subunit): enables, EXP PMID:12446663

shikimate 3-dehydrogenase (NAD+) activity (molecular function, GO:0052734)
- aroE: enables, EXP PMID:23929881; enables, EXP PMID:18566515

transcription cis-regulatory region binding (molecular function, GO:0000976)
- Cgl1962: enables, IPI with RefSeq:NC_003450.3 PMID:15978086; enables, IMP PMID:15978086; enables, EXP PMID:15978086
- argR: enables, IMP PMID:21115700
- Cgl2280: enables, IPI with RefSeq:NC_009342.1 PMID:23061624; enables, IMP PMID:20055984
- glxR: enables, IPI with RefSeq:NC_003450.3 PMID:24795375; enables, IMP PMID:20864477; enables, IMP PMID:23396909

transferase activity, transferring phosphorus-containing groups (molecular function, GO:0016772)
- pknA: enables, IDA PMID:18442973

vanillin dehydrogenase (NAD+) activity (molecular function, GO:0050608)
- vdh: enables, IDA PMID:25622822

cytoplasm (cellular component, GO:0005737)
- gdh: located in, ISS
- icd: located in, EXP PMID:7836312

extracellular region (cellular component, GO:0005576)
- Cgl1093 (Putative peptidase Cgl1093): located in, ISS
- Cgl2188 (Probable endopeptidase Cgl2188): located in, ISS

plasma membrane (cellular component, GO:0005886)
- lcpA (Cell wall biosynthesis protein LcpA): located in, EXP PMID:27551018
- pmt (Polyprenol-phosphate-mannose--protein mannosyltransferase): located in, ISS
- betP: located in, EXP PMID:17390131; located in, EXP PMID:19262666
- lcpB (Probable cell wall biosynthesis protein LcpB): located in, EXP PMID:27551018
- qcrC: located in, EXP PMID:11382224
- Cgl2880 (Decaprenyl-phosphate phosphoribosyltransferase): located in, EXP PMID:18310020
- ectP (Ectoine/glycine betaine/proline transporter EctP): located in, EXP PMID:17390131

protein-DNA complex (cellular component, GO:0032993)
- Cgl1962: part of, IPI with RefSeq:NC_003450.3 PMID:15978086; part of, IMP PMID:15978086; part of, EXP PMID:15978086
- argR: part of, IMP PMID:21115700
- Cgl2280: part of, IPI with RefSeq:NC_009342.1 PMID:23061624; part of, IMP PMID:20055984
- glxR: part of, IPI with RefSeq:NC_003450.3 PMID:24795375; part of, IMP PMID:20864477; part of, IMP PMID:23396909

L-glutamate biosynthetic process (biological process, GO:0097054)
- gdh: involved in, ISS

L-histidine biosynthetic process (biological process, GO:0000105)
- hisN: involved in, IMP PMID:16901339

L-methionine biosynthetic process (biological process, GO:0071265)
- hom: involved in, ISS

L-threonine biosynthetic process (biological process, GO:0009088)
- hom: involved in, ISS

L-threonine metabolic process (biological process, GO:0006566)
- ilvA (L-threonine dehydratase biosynthetic IlvA): involved in, ISS

SOS response (biological process, GO:0009432)
- Cgl1673 (Copper chaperone PCu(A)C): involved in, EXP PMID:19372162
- Cgl0734 (DUF262 domain-containing protein): involved in, EXP PMID:19372162
- Cgl1672 (Predicted iron-dependent peroxidase): involved in, EXP PMID:19372162
- Cgl1265 (GmrSD restriction endonucleases C-terminal domain-containing protein): involved in, EXP PMID:19372162
- Cgl1166 (Nuclease SbcCD subunit D): involved in, EXP PMID:19372162
- uvrA (UvrABC system protein A): involved in, EXP PMID:19372162
- Cgl0392 (Htaa domain-containing protein): involved in, EXP PMID:19372162
- Cgl0727 (ABC-type transporter, periplasmic component): involved in, EXP PMID:19372162
- recA (Protein RecA): involved in, EXP PMID:19372162
- Cgl1375 (Metallo-beta-lactamase domain-containing protein): involved in, EXP PMID:19372162
- Cgl1414 (DNA repair protein RecN): involved in, EXP PMID:19372162
- Cgl0928 (DUF222 domain-containing protein): involved in, EXP PMID:19372162
- Cgl0766 (HNH domain-containing protein): involved in, EXP PMID:19372162
- Cgl1814 (AbiTii domain-containing protein): involved in, EXP PMID:19372162
- Cgl0642 (Metal-dependent hydrolase): involved in, EXP PMID:19372162
- Cgl0393 (Htaa domain-containing protein): involved in, EXP PMID:19372162
- Cgl1163 (Sodium/proline symporter): involved in, EXP PMID:19372162
- Cgl2169 (SAV-6107-like HEPN domain-containing protein): involved in, EXP PMID:19372162
- Cgl1167 (Endonuclease GajA/Old nuclease/RecF-like AAA domain-containing protein): involved in, EXP PMID:19372162
- ruvA (Holliday junction branch migration complex subunit RuvA): involved in, EXP PMID:19372162
- Cgl2230 (DUF2786 domain-containing protein): involved in, EXP PMID:19372162
- radA (DNA repair protein RadA): involved in, EXP PMID:19372162
- Cgl1138 (Major facilitator superfamily (MFS) profile domain-containing protein): involved in, EXP PMID:19372162
- pdxT (Pyridoxal 5'-phosphate synthase subunit PdxT): involved in, EXP PMID:19372162
- dnaE2 (Error-prone DNA polymerase): involved in, EXP PMID:19372162
- ruvB (Holliday junction branch migration complex subunit RuvB): involved in, EXP PMID:19372162
- Cgl1137 (Major facilitator superfamily (MFS) profile domain-containing protein): involved in, EXP PMID:19372162
- Cgl1806 (DUF2188 domain-containing protein): involved in, EXP PMID:19372162
- Cgl3017 (Uncharacterized protein): involved in, EXP PMID:19372162
- Cgl2078 (ABC-type transporter, ATPase component and permease component): involved in, EXP PMID:19372162

acetate metabolic process (biological process, GO:0006083)
- ramA: involved in, IMP PMID:18355281

chorismate biosynthetic process (biological process, GO:0009423)
- aroE: involved in, IDA PMID:18566515; involved in, IDA PMID:23929881

fructose 1,6-bisphosphate metabolic process (biological process, GO:0030388)
- glpX: involved in, IDA PMID:12904832

gluconeogenesis (biological process, GO:0006094)
- glpX: involved in, IMP PMID:12904832

glycerol metabolic process (biological process, GO:0006071)
- glpK: involved in, ISS

glycolipid biosynthetic process (biological process, GO:0009247)
- pimB: involved in, IDA PMID:19395496
- mgtA: involved in, IDA PMID:19395496

inositol phosphate biosynthetic process (biological process, GO:0032958)
- ino-1: involved in, IDA PMID:30270521

mycothiol biosynthetic process (biological process, GO:0010125)
- ino-1: involved in, IMP PMID:30270521

negative regulation of DNA-templated transcription (biological process, GO:0045892)
- Cgl2280: involved in, EXP PMID:20055984; involved in, EXP PMID:23061624

positive regulation of DNA-templated transcription (biological process, GO:0045893)
- Cgl1962: involved in, IEP PMID:15978086
- argR: involved in, EXP PMID:21115700

propionate catabolic process (biological process, GO:0019543)
- acn: involved in, IDA PMID:20647021
- prpD2: involved in, IDA PMID:11976302
- prpC2: involved in, IDA PMID:11976302

protein homotetramerization (biological process, GO:0051289)
- vdh: involved in, IDA PMID:25622822

protein homotrimerization (biological process, GO:0070207)
- vdh: involved in, IDA PMID:25622822

regulation of DNA-templated transcription (biological process, GO:0006355)
- ramA: involved in, IMP PMID:16547043; involved in, IMP PMID:19095019; involved in, IMP PMID:18355281
- ramB: involved in, IMP PMID:15090522; involved in, IMP PMID:18355281
- glxR: involved in, IDA PMID:18355281
- acnR: involved in, IMP PMID:15494411
- ripA (HTH-type transcriptional regulator RipA): involved in, IMP PMID:16179344

regulation of glyoxylate cycle (biological process, GO:2000874)
- glxR: involved in, IDA PMID:15150232

shikimate metabolic process (biological process, GO:0019632)
- aroE: involved in, IDA PMID:18566515; involved in, IDA PMID:23929881

tricarboxylic acid cycle (biological process, GO:0006099)
- acn: involved in, IDA PMID:20647021
